Organism: Mus musculus
Source: Gene Ontology annotations
Aspect: molecular function
Evidence codes: IBA biological aspect of ancestor; IEA electronic annotation; IMP mutant phenotype; ISO sequence orthology; ISS sequence or structural similarity

Genes annotated directly (1):
- Cyp24a1 (cytochrome P450, family 24, subfamily a, polypeptide 1): enables, IMP PMID:15225763; ISS; IBA; ISO; 1 more

GO term: 25-hydroxycholecalciferol-24-hydroxylase activity
Catalysis of the hydroxylation of C-24 of 25-hydroxycholecalciferol (25-hydroxyvitamin D3) to form 24(R),25-dihydroxycholecalciferol.
Identifier: GO:0008403
Synonyms: 25-hydroxyvitamin D3 24-hydroxylase activity
Parent terms: is a oxidoreductase activity, acting on paired donors, with incorporation or reduction of molecular oxygen; is a vitamin D 24-hydroxylase activity
